Curated Gene Ontology annotations of one organism
Evidence codes: ISS sequence or structural similarity

L-tryptophan catabolic process (biological process, GO:0006569)
- kynA (Tryptophan 2,3-dioxygenase): involved in, ISS

L-tryptophan 2,3-dioxygenase activity (molecular function, GO:0004833)
- kynA: enables, ISS

heme binding (molecular function, GO:0020037)
- kynA: enables, ISS

Organism: Anaeromyxobacter dehalogenans 2CP-C
